Organism: Caenorhabditis elegans
Source: WormEnrichr library GO Biological Process AutoRIF
Set type: genes linked to the term through PubMed papers that mention both

Genes (9):
- gpr-1 (G-protein regulator 1)
- air-2 (Aurora/IPL1-related protein kinase 2)
- F46C5.9 (WD_REPEATS_REGION domain-containing protein)
- bmk-1 (Kinesin-like protein)
- goa-1 (Guanine nucleotide-binding protein G(o) subunit alpha)
- gpa-16 (Guanine nucleotide-binding protein alpha-16 subunit)
- zen-4 (Kinesin-like protein)
- let-99 (Protein let-99)
- spd-1 (Protein regulator of cytokinesis 1)

Gene list: mitotic spindle midzone assembly (GO:0051256)
